# Spastic paraparesis

Organism: Homo sapiens
Source: Enrichr library Rare Diseases GeneRIF Gene Lists
Set type: genes associated with a disease
Resource: https://www.ncbi.nlm.nih.gov/gene/about-generif

Genes (154):
ABCD1, ACAN, ADAR, ADGRB2, AKT1, ALCAM, ALDH16A1, AP4B1, AP4M1, AP4S1, APP, ARG1, ATL1, ATP13A2, BSCL2, BTD, CADM1, CALR, CAPN2, CCL1, CCL5, CCR6, CD209, CD274, CD40,
CD40LG, CDC42, CDK5, CLPP, CSF1R, CTAG1B, CX3CR1, CXCR3, CYP27A1, CYP2U1, DDHD1, DDHD2, DPP6, DSTYK, EHMT1, ELAVL4, FA2H, FAS, FOXP3, FSHMD1A, GBA2, GSK3B, HAVCR2, HIKESHI, HLA-A,
HLA-B, HLA-C, HLA-DQB1, HLA-DRB1, HLA-G, HNRNPA1, HSP90AA1, HSPD1, IFNB1, IFNG, IFNL3, IFNL4, IL10, IL13, IL15, IL17A, IL18, IL1B, IL6, IRF3, IRF4, ITGAX, KIF1A, KIF1C, KIF5A,
KIR2DL1, KIR2DL2, KIR2DL3, KIR2DL4, KIR2DL5A, KIR2DS1, KIR2DS2, KIR2DS3, KIR2DS4, KIR2DS5, KIR3DL1, KIR3DL2, KIR3DL3, KIR3DS1, KLRK1, L1CAM, LOC647275, LONP1, LTA, MAPT, MDK, MECP2, MFN2, MICA, MICB,
MMP9, MTHFR, MTRFR, NEFH, NEFL, NFKB1, NFKBIZ, NFU1, NIPA1, OPA1, PAK1, PAK3, PDCD1, PEX16, PLP1, PRF1, PRNP, PSEN1, PSEN2, PTH1R, PTHLH, PTPRC, REEP1, RHOD, SAMHD1,
SELENOI, SEMA4D, SLC16A2, SLC25A15, SLC2A1, SOCS1, SPART, SPAST, SPG11, SPG21, SPG7, TAX1BP1, TECPR2, TGFB1, TIGIT, TNF, TNFRSF18, TNFRSF1A, TNFRSF1B, TNFRSF4, TP53, TRA, TRB, TRIM5, TUBB4A,
VDR, VEGFA, VPS37A, ZFYVE26
